substance P receptor binding
Canis lupus familiaris, Gene Ontology annotations

Binding to a substance P receptor.

Identifier: GO:0031835
Synonyms: neurokinin-1 receptor binding
Parent terms: is a neurokinin receptor binding
Aspect: molecular function
Evidence codes: IBA biological aspect of ancestor; IEA electronic annotation

Genes annotated directly (2):
- TAC4 (tachykinin precursor 4): enables, IBA; IEA
- TAC1 (tachykinin precursor 1): enables, IBA; IEA
